Organism: Mus musculus
Source: miEAA, NPInter mature

microRNAs (9):
mmu-miR-103-3p mmu-miR-107-3p mmu-miR-323-3p mmu-miR-338-3p mmu-miR-365-3p mmu-miR-382-5p mmu-miR-543-3p mmu-miR-6339 mmu-miR-874-3p

microRNA set: NONMMUG004484
